Organism: Rattus norvegicus
Source: Gene Ontology annotations
Aspect: biological process
Evidence codes: IBA biological aspect of ancestor; IDA direct assay; ISO sequence orthology

Genes annotated directly (5):
- Cyp2a2 (cytochrome P450, family 2, subfamily a, polypeptide 2): involved in, IBA
- Cyp2a1 (cytochrome P450, family 2, subfamily a, polypeptide 1): involved in, IDA PMID:12162851; IBA
- Cyp2d4 (cytochrome P450, family 2, subfamily d, polypeptide 4): involved in, ISO
- Cyp2a3 (cytochrome P450, family 2, subfamily a, polypeptide 3): involved in, IBA
- Cyp1a1 (cytochrome P450, family 1, subfamily a, polypeptide 1): involved in, IDA PMID:11780761

Further genes annotated to more specific terms (4):
Pon3 Ugt1a7c Ugt1a8 Ugt1a9

GO term: coumarin metabolic process
The chemical reactions and pathways involving coumarins, compounds derived from the phenylacrylic skeleton of cinnamic acids.
Identifier: GO:0009804
Synonyms: coumarin metabolism
Parent terms: is a phenylpropanoid metabolic process
Child terms with annotated genes: coumarin catabolic process (4)
